M2 macrophage, Skin, Metastatic melanoma
Mus musculus, CellMarker 2.0

Cell Ontology: CL:0000890
Papers: Heme catabolism by tumor-associated macrophages controls metastasis formation. Nature immunology 2021 (PMID 33903766)
Tissue: Skin
Condition: Metastatic melanoma

Marker genes (1):
- Cd163 (CD163 antigen): experiment (PMID 33903766)
